Structure: pronephric duct (part 2 of 3)
Species: Danio rerio
Database: Alliance of Genome Resources curated wild-type expression
Description: Duct of the embryonic kidney, present bilaterally ventral to the somites and leading to the cloacal chamber. Wingert et al. have suggested that the pronephric duct as described traditionally may consist of subregions which are analogous to portions of the tubule segment of mammalian and other fish nephrons.
Identifier: ZFA:0000150
Synonyms: pronephric ducts
Parent terms: is a anatomical entity; is a duct; part of pronephros
Child terms with annotated genes: pronephric duct opening (24); pronephric proximal convoluted tubule (41); pronephric proximal straight tubule (44); pronephric distal early tubule (30); posterior pronephric duct (18); pronephric distal late tubule (31)
Aspect: zebrafish anatomy

Genes expressed here, continued:
- f11r.1: (Segmentation:26+ somites, RNA in situ); (Segmentation:14-19 somites, RNA in situ); 10 more
- f11r.2: (Segmentation:20-25 somites, RNA in situ) PMID:22815827; (Pharyngula:Prim-5, RNA in situ) PMID:22815827
- f2r: (Hatching:Long-pec, RNA in situ) PMID:21181945
- f2rl1.2: (Hatching:Long-pec, RNA in situ) PMID:21181945; (Pharyngula:Prim-5, RNA in situ) PMID:21181945
- fa2h: (Segmentation:14-19 somites, RNA in situ); (Pharyngula:Prim-25, RNA in situ); 4 more
- fam110a: (Segmentation:14-19 somites, RNA in situ); (Segmentation:20-25 somites, RNA in situ); 2 more
- far1 (fatty acyl-CoA reductase 1): (Pharyngula:Prim-5, RNA in situ); (Segmentation:20-25 somites, RNA in situ); 2 more
- fbp1b: (Hatching:Long-pec, RNA in situ); (Pharyngula:High-pec, RNA in situ); 5 more
- fbxl2 (F-box and leucine rich repeat protein 2): (Segmentation:26+ somites, RNA in situ); (Pharyngula:Prim-25, RNA in situ); 4 more
- fbxo9: (Segmentation:20-25 somites, RNA in situ); (Segmentation:26+ somites, RNA in situ); 3 more
- fhl1b: (Pharyngula:Prim-5, RNA in situ); (Pharyngula:Prim-5, RNA in situ) PMID:26845333; 5 more
- flnba: (Pharyngula:Prim-25, RNA in situ); (Pharyngula:Prim-15, RNA in situ); 4 more
- fmo5: (Segmentation:26+ somites, RNA in situ); (Pharyngula:High-pec, RNA in situ); 6 more
- fnbp1l: (Pharyngula:Prim-5, RNA in situ); (Segmentation:20-25 somites, RNA in situ); 2 more
- foxa1: (Segmentation:14-19 somites, RNA in situ) PMID:16545988
- foxj1a: (Segmentation:20-25 somites, RNA in situ) PMID:19011630; (Segmentation:20-25 somites, RNA in situ); 8 more
- foxj1b: (Pharyngula:Prim-5, RNA in situ) PMID:32196499; (Pharyngula:Prim-5, RNA in situ) PMID:19284996; 1 more
- foxp1b: (Larval:Protruding-mouth, RNA in situ) PMID:17876603; (Pharyngula:Prim-25, RNA in situ) PMID:17876603; 1 more
- fras1: (Pharyngula:Prim-5, RNA in situ) PMID:20419147
- frem2b: (Pharyngula:Prim-5, RNA in situ) PMID:20419147
- ftcd: (Segmentation:26+ somites, RNA in situ); (Segmentation:14-19 somites, RNA in situ); 3 more
- fthl27: (Segmentation:20-25 somites, RNA in situ); (Pharyngula:Prim-5, RNA in situ); 3 more
- ftr82: (Segmentation:14-19 somites, RNA in situ)
- ftr83: (Pharyngula:High-pec, RNA in situ); (Pharyngula:Prim-5, RNA in situ); 7 more
- gadd45ab (growth arrest and DNA damage inducible alpha b): (Segmentation:26+ somites, RNA in situ); (Segmentation:20-25 somites, RNA in situ); 2 more
- gadd45ba: (Pharyngula:Prim-5, RNA in situ) PMID:18978947; (Pharyngula:Prim-5, RNA in situ); 2 more
- galnt11: (Segmentation:20-25 somites, RNA in situ); (Pharyngula:Prim-5, RNA in situ); 3 more
- gata3: (Segmentation:26+ somites, RNA in situ) PMID:21761484; (Segmentation:26+ somites, RNA in situ); 9 more
- gca: (Pharyngula:Prim-15, RNA in situ); (Pharyngula:Prim-25, RNA in situ); 3 more
- gclc: (Segmentation:14-19 somites, RNA in situ); (Segmentation:20-25 somites, RNA in situ); 4 more
- gclm: (Segmentation:14-19 somites, RNA in situ); (Segmentation:26+ somites, RNA in situ); 2 more
- gdf7: (Hatching:Long-pec, RNA in situ) PMID:10022976
- gdpd3a: (Pharyngula:Prim-5, RNA in situ); (Segmentation:26+ somites, RNA in situ); 2 more
- gfra1a: (Segmentation:20-25 somites, RNA in situ) PMID:11237470
- gfra1b: (Segmentation:20-25 somites, RNA in situ) PMID:11237470
- ghra: (Hatching:Long-pec, RNA in situ) PMID:20230916
- gja1b: (Pharyngula:Prim-25, RNA in situ) PMID:20020200; (Pharyngula:Prim-5, RNA in situ) PMID:15895415
- glcea: (Pharyngula:Prim-5, RNA in situ); (Segmentation:26+ somites, RNA in situ); 1 more
- glis3 (GLIS family zinc finger 3): (Larval:Protruding-mouth, RNA in situ) PMID:30555422; (Hatching:Long-pec, RNA in situ) PMID:30555422; 1 more
- glud1a: (Pharyngula:Prim-25, RNA in situ); (Pharyngula:Prim-5, RNA in situ); 5 more
- gmnc: (Pharyngula:Prim-5, RNA in situ) PMID:26778655; (Pharyngula:Prim-5, RNA in situ) PMID:32196499
- gmnn: (Hatching:Long-pec, RNA in situ); (Pharyngula:Prim-25, RNA in situ); 8 more
- gnai2a: (Segmentation:20-25 somites, RNA in situ); (Pharyngula:Prim-5, RNA in situ); 1 more
- gnao1b: (Segmentation:20-25 somites, RNA in situ); (Pharyngula:Prim-25, RNA in situ); 3 more
- gnav1: (Pharyngula:Prim-5, RNA in situ) PMID:38727814
- gnsb: (Segmentation:14-19 somites, RNA in situ)
- gon4lb: (Pharyngula:Prim-5, RNA in situ) PMID:32848183
- got2b: (Pharyngula:Prim-15, RNA in situ); (Pharyngula:Prim-5, RNA in situ); 4 more
- gpia: (Pharyngula:Prim-25, RNA in situ); (Segmentation:20-25 somites, RNA in situ); 3 more
- gpx4b: (Segmentation:26+ somites, RNA in situ); (Hatching:Long-pec, RNA in situ); 5 more
- grapa: (Segmentation:14-19 somites, RNA in situ)
- grem1a: (Pharyngula:Prim-5, RNA in situ) PMID:15749084; (Segmentation:14-19 somites, RNA in situ) PMID:15749084; 1 more
- grhl1 (grainyhead like transcription factor 1): (Pharyngula:Prim-5, RNA in situ) PMID:25896282
- grhl2a: (Segmentation:20-25 somites, RNA in situ) PMID:21761484; (Segmentation:26+ somites, RNA in situ) PMID:21761484
- grhl2b (grainyhead like transcription factor 2b): (Pharyngula:Prim-5, RNA in situ) PMID:21610158; (Segmentation:14-19 somites, RNA in situ) PMID:22223680; 1 more
- grhprb (glyoxylate and hydroxypyruvate reductase b): (Pharyngula:High-pec, RNA in situ); (Hatching:Long-pec, RNA in situ); 5 more
- grna: (Larval:Day 5, RNA in situ) PMID:16277664
- grna.1: (Larval:Protruding-mouth, RNA in situ) PMID:16277664; (Larval:Day 5, RNA in situ) PMID:16277664
- grna.2: (Larval:Day 5, RNA in situ) PMID:16277664
- grnaas: (Larval:Day 5, RNA in situ) PMID:16277664
- gss: (Pharyngula:Prim-15, RNA in situ); (Segmentation:26+ somites, RNA in situ); 5 more
- hadhaa (hydroxyacyl-CoA dehydrogenase trifunctional multienzyme complex subunit alpha a): (Segmentation:26+ somites, RNA in situ); (Pharyngula:High-pec, RNA in situ); 4 more
- hao2: (Segmentation:14-19 somites, RNA in situ); (Segmentation:26+ somites, RNA in situ); 4 more
- hemgn: (Larval:Day 6, RNA in situ) PMID:30097520; (Hatching:Long-pec, RNA in situ) PMID:30097520
- hes4: (Segmentation:20-25 somites, RNA in situ) PMID:17257056; (Segmentation:14-19 somites, RNA in situ) PMID:17257056
- hk1: (Segmentation:26+ somites, RNA in situ); (Segmentation:20-25 somites, RNA in situ); 4 more
- hkdc1: (Pharyngula:Prim-5, RNA in situ); (Pharyngula:Prim-15, RNA in situ); 3 more
- hmga2: (Segmentation:14-19 somites, RNA in situ); (Pharyngula:Prim-5, RNA in situ); 2 more
- hmgb1b: (Hatching:Long-pec, RNA in situ) PMID:20804857
- hnf1ba: (Segmentation:20-25 somites, RNA in situ) PMID:21761484; (Pharyngula:Prim-5, RNA in situ) PMID:18635606; 6 more
- hnf1bb: (Segmentation:26+ somites, RNA in situ) PMID:21761484; (Segmentation:20-25 somites, RNA in situ) PMID:21761484; 1 more
- hnf4a: (Segmentation:26+ somites, RNA in situ) PMID:21761484; (Segmentation:26+ somites, RNA in situ); 10 more
- hoxb5b: (Hatching:Long-pec, RNA in situ) PMID:18832391
- hoxb8a: (Segmentation:26+ somites, RNA in situ); (Segmentation:20-25 somites, RNA in situ); 2 more
- hoxc11b: (Segmentation:26+ somites, RNA in situ); (Pharyngula:Prim-15, RNA in situ); 4 more
- hoxc13a: (Segmentation:20-25 somites, RNA in situ); (Pharyngula:Prim-5, RNA in situ); 1 more
- hs3st3b1a: (Segmentation:14-19 somites, RNA in situ) PMID:17075882
- hsd20b2: (Segmentation:26+ somites, RNA in situ); (Pharyngula:Prim-5, RNA in situ); 7 more
- hspa5: (Segmentation:20-25 somites, RNA in situ); (Segmentation:26+ somites, RNA in situ); 1 more
- hspd1 (heat shock protein family D (Hsp60) member 1): (Segmentation:26+ somites, RNA in situ); (Segmentation:20-25 somites, RNA in situ); 1 more
- hspe1: (Segmentation:26+ somites, RNA in situ); (Segmentation:20-25 somites, RNA in situ); 1 more
- id2a: (Segmentation:26+ somites, RNA in situ) PMID:16252281; (Segmentation:26+ somites, RNA in situ); 7 more
- id2b: (Segmentation:20-25 somites, RNA in situ); (Segmentation:26+ somites, RNA in situ); 2 more
- id:ibd1072: (Pharyngula:Prim-5, RNA in situ)
- id:ibd1132: (Pharyngula:Prim-5, RNA in situ)
- id:ibd1152: (Pharyngula:Prim-5, RNA in situ)
- id:ibd1255: (Pharyngula:Prim-5, RNA in situ)
- id:ibd5030: (Pharyngula:Prim-5, RNA in situ)
- id:ibd5116: (Pharyngula:Prim-5, RNA in situ)
- idh1: (Pharyngula:Prim-15, RNA in situ); (Segmentation:20-25 somites, RNA in situ); 3 more
- idh3a: (Pharyngula:Prim-25, RNA in situ); (Segmentation:26+ somites, RNA in situ); 4 more
- idh3b: (Pharyngula:High-pec, RNA in situ); (Pharyngula:Prim-15, RNA in situ); 2 more
- ift122: (Segmentation:26+ somites, RNA in situ); (Pharyngula:Prim-15, RNA in situ); 4 more
- ift46: (Pharyngula:Prim-5, RNA in situ) PMID:25722189; (Segmentation:20-25 somites, RNA in situ) PMID:25722189
- ift52: (Segmentation:20-25 somites, RNA in situ); (Segmentation:26+ somites, RNA in situ); 2 more
- ift56: (Segmentation:14-19 somites, RNA in situ)
- ift80: (Larval:Protruding-mouth, RNA in situ) PMID:20207966
- ift81: (Pharyngula:Prim-15, RNA in situ) PMID:15269167
- ift88: (Segmentation:10-13 somites, RNA in situ) PMID:16216239; (Pharyngula:Prim-25, immunohistochemistry) PMID:28118669
- igdcc4: (Segmentation:14-19 somites, RNA in situ); (Pharyngula:Prim-15, RNA in situ); 4 more
- igfn1.1: (Pharyngula:Prim-5, RNA in situ); (Hatching:Long-pec, RNA in situ); 5 more
- im:7136258: (Pharyngula:Prim-5, RNA in situ); (Segmentation:26+ somites, RNA in situ); 1 more
- im:7137180: (Segmentation:14-19 somites, RNA in situ)
- im:7140323: (Segmentation:26+ somites, RNA in situ); (Hatching:Long-pec, RNA in situ); 5 more
- im:7142877: (Pharyngula:Prim-5, RNA in situ); (Segmentation:20-25 somites, RNA in situ); 1 more
- im:7148949: (Pharyngula:High-pec, RNA in situ); (Pharyngula:Prim-15, RNA in situ); 5 more
- im:7153315: (Segmentation:20-25 somites, RNA in situ); (Pharyngula:Prim-5, RNA in situ); 2 more
- im:7156958: (Pharyngula:Prim-5, RNA in situ); (Pharyngula:Prim-25, RNA in situ); 3 more
- im:7157867: (Segmentation:20-25 somites, RNA in situ); (Pharyngula:Prim-15, RNA in situ); 4 more
- inka1b: (Pharyngula:Prim-5, RNA in situ) PMID:23072875
- inpp5e: (Larval:Protruding-mouth, immunohistochemistry) PMID:27401686
- ip6k2a: (Pharyngula:Prim-25, RNA in situ) PMID:20980661; (Pharyngula:Prim-25, RNA in situ); 1 more
- ip6k2b: (Hatching:Long-pec, RNA in situ); (Pharyngula:Prim-15, RNA in situ); 2 more
- iqce: (Hatching:Long-pec, RNA in situ) PMID:31549751; (Segmentation:20-25 somites, RNA in situ) PMID:31549751
- irf2bp2b: (Segmentation:14-19 somites, RNA in situ)
- irf7: (Hatching:Long-pec, RNA in situ); (Pharyngula:Prim-25, RNA in situ); 5 more
- irx1a: (Pharyngula:Prim-5, RNA in situ) PMID:15497138; (Segmentation:26+ somites, RNA in situ) PMID:30575756
- irx3b: (Segmentation:14-19 somites, RNA in situ) PMID:21761484; (Segmentation:26+ somites, RNA in situ) PMID:21761484; 4 more
- irx5b: (Hatching:Long-pec, RNA in situ) PMID:16217788; (Pharyngula:Prim-5, RNA in situ) PMID:16217788
- itga6a: (Segmentation:20-25 somites, RNA in situ); (Segmentation:14-19 somites, RNA in situ); 2 more
- itm2bb: (Segmentation:14-19 somites, RNA in situ); (Segmentation:20-25 somites, RNA in situ); 4 more
- ivns1abpa: (Pharyngula:Prim-5, RNA in situ); (Segmentation:26+ somites, RNA in situ); 4 more
- jag1b: (Segmentation:20-25 somites, RNA in situ) PMID:15830385; (Segmentation:10-13 somites, RNA in situ) PMID:15830385; 1 more
- jag2b: (Segmentation:14-19 somites, RNA in situ) PMID:15830385; (Segmentation:14-19 somites, RNA in situ) PMID:17257056; 18 more
- jak2b: (Hatching:Long-pec, RNA in situ) PMID:10515866; (Pharyngula:Prim-5, RNA in situ) PMID:10515866
- jazf1b: (Larval:Protruding-mouth, RNA in situ) PMID:20816938
- jupa: (Pharyngula:Prim-25, RNA in situ); (Pharyngula:High-pec, RNA in situ); 5 more
- kcnj13: (Pharyngula:Prim-5, RNA in situ) PMID:32546498; (Segmentation:14-19 somites, RNA in situ) PMID:32546498; 1 more
- kcnj1a.1: (Pharyngula:High-pec, RNA in situ); (Hatching:Long-pec, RNA in situ); 8 more
- kcnn4: (Hatching:Long-pec, RNA in situ) PMID:33728688; (Pharyngula:Prim-5, RNA in situ) PMID:33728688
- kdm5ba: (Pharyngula:Prim-5, RNA in situ)
- kdm6a: (Segmentation:26+ somites, RNA in situ) PMID:29378332
- khdrbs1a: (Hatching:Long-pec, RNA in situ); (Hatching:Long-pec, RNA in situ) PMID:29354154; 3 more
- khdrbs1b: (Segmentation:20-25 somites, RNA in situ); (Pharyngula:Prim-5, RNA in situ); 2 more
- kif15: (Segmentation:26+ somites, RNA in situ); (Pharyngula:Prim-5, RNA in situ); 1 more
- kl: (Larval:Day 5, RNA in situ) PMID:22885518; (Hatching:Long-pec, RNA in situ) PMID:22885518
- klf3: (Pharyngula:Prim-25, RNA in situ) PMID:26015096
- kmo: (Pharyngula:High-pec, RNA in situ); (Pharyngula:Prim-5, RNA in situ); 6 more
- krt18a.1 (keratin 18a, tandem duplicate 1): (Segmentation:20-25 somites, RNA in situ); (Segmentation:20-25 somites, RNA in situ) PMID:16446122; 7 more
- krt8: (Pharyngula:Prim-15, RNA in situ); (Segmentation:20-25 somites, RNA in situ); 3 more
- kyat1 (kynurenine aminotransferase 1): (Segmentation:20-25 somites, RNA in situ); (Segmentation:26+ somites, RNA in situ); 6 more
- lama1: (Pharyngula:Prim-5, RNA in situ) PMID:27856309; (Larval:Protruding-mouth, RNA in situ) PMID:16522196
- lama5: (Pharyngula:Prim-15, RNA in situ); (Segmentation:26+ somites, RNA in situ); 5 more
- lamb2l: (Pharyngula:Prim-5, RNA in situ) PMID:19736328
- large2: (Segmentation:14-19 somites, RNA in situ) PMID:18632251; (Pharyngula:Prim-15, RNA in situ) PMID:18632251
- lcp1: (Hatching:Long-pec, RNA in situ) PMID:28769124
- ldhba: (Pharyngula:Prim-15, RNA in situ); (Segmentation:20-25 somites, RNA in situ); 3 more
- ldlrap1a: (Segmentation:14-19 somites, RNA in situ); (Pharyngula:Prim-15, RNA in situ); 6 more
- leprot: (Pharyngula:Prim-5, RNA in situ); (Segmentation:14-19 somites, RNA in situ); 4 more
- lgmn: (Hatching:Long-pec, RNA in situ); (Pharyngula:Prim-25, RNA in situ); 5 more
- lhfpl2b: (Segmentation:14-19 somites, RNA in situ)
- lhx1a: (Segmentation:10-13 somites, RNA in situ) PMID:9264264
- limk1a: (Hatching:Long-pec, RNA in situ) PMID:17300993
- limk2: (Hatching:Long-pec, RNA in situ) PMID:17300993
- litaf: (Pharyngula:Prim-15, RNA in situ); (Pharyngula:Prim-5, RNA in situ); 5 more
- llgl2: (Segmentation:14-19 somites, RNA in situ); (Segmentation:26+ somites, RNA in situ); 5 more
- lmo2: (Segmentation:14-19 somites, RNA in situ) PMID:18627109; (Segmentation:26+ somites, RNA in situ) PMID:18627109
- lnx2b: (Pharyngula:Prim-5, RNA in situ) PMID:19668196; (Segmentation:20-25 somites, RNA in situ) PMID:19668196; 1 more
- lratd1: (Segmentation:14-19 somites, RNA in situ); (Pharyngula:Prim-25, RNA in situ); 4 more
- lrp2a: (Hatching:Long-pec, RNA in situ) PMID:16638803; (Segmentation:20-25 somites, RNA in situ) PMID:16638803; 8 more
- lrpap1: (Segmentation:26+ somites, RNA in situ); (Pharyngula:Prim-25, RNA in situ); 6 more
- lrpprc: (Pharyngula:Prim-25, RNA in situ); (Segmentation:20-25 somites, RNA in situ); 3 more
- lrrc23: (Segmentation:14-19 somites, RNA in situ); (Segmentation:26+ somites, RNA in situ); 3 more
- lrrk2: (Hatching:Long-pec, immunohistochemistry) PMID:27265751
- lsr: (Pharyngula:High-pec, RNA in situ); (Segmentation:20-25 somites, RNA in situ); 6 more
- lyn: (Larval:Protruding-mouth, RNA in situ) PMID:22101434
- mafbb: (Segmentation:20-25 somites, RNA in situ); (Pharyngula:Prim-5, RNA in situ); 4 more
- malb: (Pharyngula:Prim-5, RNA in situ); (Segmentation:26+ somites, RNA in situ); 6 more
- mapk12a: (Segmentation:20-25 somites, RNA in situ); (Segmentation:26+ somites, RNA in situ); 1 more
- mapk14a (mitogen-activated protein kinase 14a): (Pharyngula:Prim-5, RNA in situ) PMID:16774848
- mapk15: (Pharyngula:Prim-15, RNA in situ); (Segmentation:14-19 somites, RNA in situ); 4 more
- mapk7: (Segmentation:10-13 somites, RNA in situ) PMID:16774848; (Pharyngula:Prim-5, RNA in situ) PMID:16774848; 1 more
- mcm5: (Segmentation:20-25 somites, RNA in situ) PMID:16721065
- mctp1a: (Pharyngula:Prim-5, RNA in situ) PMID:32001375
- mctp1b: (Pharyngula:Prim-5, RNA in situ) PMID:32001375
- mctp2a: (Pharyngula:Prim-5, RNA in situ) PMID:32001375
- mctp2b: (Pharyngula:Prim-15, RNA in situ); (Pharyngula:Prim-25, RNA in situ); 4 more
- mdh1aa: (Pharyngula:Prim-25, RNA in situ); (Segmentation:20-25 somites, RNA in situ); 4 more
- me3: (Segmentation:20-25 somites, RNA in situ); (Hatching:Long-pec, RNA in situ); 5 more
- mecom: (Pharyngula:Prim-5, RNA in situ) PMID:24309209; (Pharyngula:Prim-5, RNA in situ) PMID:18231586; 7 more
- meig1: (Pharyngula:Prim-15, RNA in situ); (Hatching:Long-pec, RNA in situ); 6 more
- meis1b (Meis homeobox 1 b): (Hatching:Long-pec, RNA in situ) PMID:23559552; (Hatching:Long-pec, RNA in situ); 1 more
- met: (Segmentation:14-19 somites, RNA in situ); (Hatching:Long-pec, RNA in situ) PMID:19035351; 3 more
- metap2b: (Larval:Protruding-mouth, RNA in situ) PMID:21937698; (Hatching:Long-pec, RNA in situ) PMID:21937698
- metrnla: (Segmentation:26+ somites, RNA in situ); (Pharyngula:Prim-15, RNA in situ); 3 more
- mgll (monoglyceride lipase): (Segmentation:14-19 somites, RNA in situ); (Pharyngula:Prim-5, RNA in situ); 4 more
- mical2b: (Pharyngula:Prim-15, RNA in situ); (Pharyngula:Prim-5, RNA in situ) PMID:21035094; 5 more
- micall1a: (Larval:Protruding-mouth, RNA in situ) PMID:21035094
- mid1ip1b: (Pharyngula:High-pec, RNA in situ) PMID:30174135; (Hatching:Pec-fin, RNA in situ) PMID:30174135; 4 more
- mir196a-1: (Pharyngula:Prim-5, RNA in situ) PMID:21288128
- mllt3: (Pharyngula:Prim-15, RNA in situ) PMID:35429189
- mmp15b (matrix metallopeptidase 15b): (Segmentation:10-13 somites, RNA in situ) PMID:22684036; (Hatching:Long-pec, RNA in situ) PMID:22684036
- mns1: (Segmentation:14-19 somites, RNA in situ); (Segmentation:20-25 somites, RNA in situ); 4 more
- morn3: (Hatching:Long-pec, RNA in situ); (Pharyngula:Prim-15, RNA in situ); 6 more
- mpp2b: (Segmentation:14-19 somites, RNA in situ)
- mpx: (Hatching:Long-pec, RNA in situ) PMID:28769124
- mpzl2b (myelin protein zero-like 2b): (Hatching:Long-pec, immunohistochemistry) PMID:18296487; (Pharyngula:Prim-5, immunohistochemistry) PMID:18296487; 3 more
- mpzl3: (Pharyngula:Prim-5, immunohistochemistry) PMID:18296487; (Hatching:Long-pec, immunohistochemistry) PMID:18296487
- ms4a17a.5: (Pharyngula:High-pec, RNA in situ); (Segmentation:26+ somites, RNA in situ); 5 more
- mt-atp8: (Segmentation:20-25 somites, RNA in situ); (Segmentation:26+ somites, RNA in situ); 5 more
- mt-nd2: (Segmentation:26+ somites, RNA in situ); (Pharyngula:Prim-5, RNA in situ); 1 more
- mt2: (Segmentation:26+ somites, RNA in situ) PMID:15276328
- mxd4 (MAX dimerization protein 4): (Segmentation:14-19 somites, RNA in situ)
- myca: (Hatching:Long-pec, RNA in situ) PMID:17553562
- mycla (MYCL proto-oncogene, bHLH transcription factor a): (Larval:Protruding-mouth, RNA in situ) PMID:17553562
- mycn: (Larval:Protruding-mouth, RNA in situ) PMID:17553562; (Hatching:Long-pec, RNA in situ) PMID:17553562
- myd88 (MYD88 innate immune signal transduction adaptor): (Pharyngula:Prim-5, RNA in situ) PMID:19218482; (Hatching:Long-pec, RNA in situ) PMID:19218482; 1 more
- myo5b: (Pharyngula:Prim-5, RNA in situ); (Segmentation:26+ somites, RNA in situ); 1 more
- naa10: (Pharyngula:Prim-5, RNA in situ) PMID:26251455; (Larval:Protruding-mouth, RNA in situ) PMID:26251455
- nap1l1: (Pharyngula:High-pec, RNA in situ); (Segmentation:20-25 somites, RNA in situ); 5 more
- naprt: (Pharyngula:Prim-25, RNA in situ); (Pharyngula:Prim-15, RNA in situ)
- nav2b: (Segmentation:26+ somites, RNA in situ); (Segmentation:14-19 somites, RNA in situ); 2 more
- ndfip1: (Segmentation:26+ somites, RNA in situ); (Pharyngula:Prim-5, RNA in situ); 2 more
- ndrg1a (N-myc downstream regulated 1a): (Segmentation:20-25 somites, RNA in situ); (Pharyngula:Prim-25, RNA in situ); 9 more
- ndrg3a: (Segmentation:14-19 somites, RNA in situ) PMID:34665878; (Hatching:Long-pec, RNA in situ) PMID:34665878; 1 more
- ndufv1: (Pharyngula:Prim-15, RNA in situ); (Pharyngula:Prim-5, RNA in situ); 3 more
- nfkbiaa: (Pharyngula:Prim-5, RNA in situ); (Segmentation:20-25 somites, RNA in situ); 1 more
- nfkbib: (Segmentation:20-25 somites, RNA in situ); (Segmentation:26+ somites, RNA in situ); 1 more
- nherf1a: (Segmentation:26+ somites, RNA in situ); (Hatching:Long-pec, RNA in situ); 6 more
- nit2: (Pharyngula:Prim-25, RNA in situ); (Hatching:Long-pec, RNA in situ); 6 more
- nme3: (Pharyngula:Prim-5, RNA in situ) PMID:21394481
- nme5: (Pharyngula:Prim-5, RNA in situ); (Segmentation:14-19 somites, RNA in situ); 2 more
- nol4lb: (Segmentation:26+ somites, RNA in situ) PMID:26934290; (Pharyngula:Prim-15, RNA in situ) PMID:26934290; 1 more
- notch1a: (Segmentation:14-19 somites, RNA in situ) PMID:17257056
- notch3: (Pharyngula:Prim-5, RNA in situ) PMID:17257056; (Pharyngula:Prim-5, RNA in situ) PMID:27126199; 1 more
- npr1b: (Hatching:Long-pec, RNA in situ) PMID:30018004; (Larval:Protruding-mouth, RNA in situ) PMID:30018004; 4 more
- npr3: (Hatching:Long-pec, RNA in situ) PMID:30018004; (Pharyngula:Prim-5, RNA in situ); 8 more
- nr5a2 (nuclear receptor subfamily 5, group A, member 2): (Pharyngula:Prim-5, RNA in situ); (Pharyngula:Prim-5, RNA in situ) PMID:15862566; 2 more
- nr6a1a (nuclear receptor subfamily 6, group A, member 1a): (Segmentation:20-25 somites, RNA in situ) PMID:40610405
- nr6a1b: (Pharyngula:Prim-5, RNA in situ); (Segmentation:26+ somites, RNA in situ); 3 more
- nrarpa: (Segmentation:14-19 somites, RNA in situ)
- nudt4a: (Segmentation:14-19 somites, RNA in situ)
- nudt9: (Pharyngula:Prim-5, RNA in situ); (Segmentation:26+ somites, RNA in situ); 4 more
- nup133 (nucleoporin 133): (Larval:Day 5, RNA in situ) PMID:30894603
- oclna (occludin a): (Segmentation:26+ somites, RNA in situ) PMID:25460834; (Segmentation:20-25 somites, RNA in situ) PMID:25460834
- oclnb: (Segmentation:26+ somites, RNA in situ); (Segmentation:20-25 somites, RNA in situ); 4 more
- ocrl: (Pharyngula:Prim-5, RNA in situ) PMID:22680056; (Hatching:Long-pec, RNA in situ) PMID:22680056
- odad1: (Segmentation:14-19 somites, RNA in situ); (Segmentation:14-19 somites, RNA in situ) PMID:19011630; 7 more
- odad2: (Segmentation:20-25 somites, RNA in situ); (Segmentation:14-19 somites, RNA in situ); 2 more
- odad4: (Segmentation:20-25 somites, RNA in situ); (Pharyngula:Prim-5, RNA in situ); 6 more
- ogdha: (Segmentation:26+ somites, RNA in situ); (Pharyngula:Prim-5, RNA in situ); 2 more
- ogg1: (Hatching:Long-pec, RNA in situ) PMID:24075420
- onecut1: (Larval:Protruding-mouth, RNA in situ) PMID:15385156
- osgn1 (oxidative stress induced growth inhibitor 1): (Pharyngula:Prim-25, RNA in situ); (Segmentation:26+ somites, RNA in situ); 3 more
- osr2: (Pharyngula:Prim-5, RNA in situ) PMID:17011543
- p2rx7: (Hatching:Long-pec, RNA in situ) PMID:21636640; (Pharyngula:Prim-5, RNA in situ) PMID:21636640
- pabpc1b: (Pharyngula:Prim-5, RNA in situ); (Segmentation:26+ somites, RNA in situ); 1 more
- pacrg: (Segmentation:26+ somites, RNA in situ); (Pharyngula:Prim-5, RNA in situ) PMID:29843777; 7 more
- pah: (Pharyngula:Prim-5, RNA in situ) PMID:15520368; (Segmentation:14-19 somites, RNA in situ) PMID:15520368
- pank1b: (Segmentation:26+ somites, RNA in situ); (Segmentation:20-25 somites, RNA in situ); 4 more
- pax2a: (Hatching:Long-pec, RNA in situ) PMID:23913342; (Hatching:Long-pec, RNA in situ) PMID:21184241; 57 more
- pax2b: (Pharyngula:Prim-5, RNA in situ) PMID:18275946
- pax8 (paired box 8): (Pharyngula:Prim-5, RNA in situ) PMID:9671580; (Segmentation:20-25 somites, RNA in situ) PMID:9671580
- pccb: (Segmentation:14-19 somites, RNA in situ); (Pharyngula:High-pec, RNA in situ); 4 more
- pcnt: (Pharyngula:Prim-15, RNA in situ); (Segmentation:14-19 somites, RNA in situ); 4 more
- pcsk5b: (Pharyngula:Prim-5, RNA in situ) PMID:20882679; (Hatching:Long-pec, RNA in situ) PMID:20882679; 1 more
- pdha1a: (Segmentation:20-25 somites, RNA in situ); (Segmentation:26+ somites, RNA in situ); 1 more
- pdhb: (Segmentation:26+ somites, RNA in situ); (Pharyngula:Prim-5, RNA in situ); 1 more
